# adrenal cortex formation

Organism: Sus scrofa
Source: Gene Ontology annotations
Aspect: biological process
Evidence codes: ISS sequence or structural similarity

The process that gives rise to the adrenal cortex. This process pertains to the initial formation of a structure from unspecified parts. The adrenogonadal primordium from which the adrenal cortex is formed derives from a condensation of coelomic epithelial cells (the urogenital ridge; the same structure from which gonads and kidney also originate).

Genes annotated directly (1):
- WT1 (WT1 transcription factor): involved in, ISS

Identifier: GO:0035802
Synonyms: adrenal gland cortex formation
Parent terms: is a anatomical structure formation involved in morphogenesis; part of adrenal cortex development
